# DLX5 (distal-less homeobox 5)

Organism: Homo sapiens
Source: ChEA3 tissue library, hematopoietic
Content: genes co-expressed with the factor in samples of this tissue

Co-expressed genes (300):
BARX1, HOXA13, ZIC2, UQCRFS1P2, EEF1A1P5, ONECUT2, LGR4, SP9, ASS1, KCNQ3, CTD-3074O7.7, ANXA4, FIBCD1, HS6ST2, RET, PPP1R27, NKX2-2, FLRT1, HMX2, HMX3, SDC2, NTSR1, CHST4, JPH2, PRELID2P1,
OR1F1, TFAP2A, AHRR, EPB41L3, WNT7B, FOXA1, DLX1, ALDH1L2, GJA3, PSAT1, CAMSAP3, RP11-506K19.1, TMEM54, MRPL50P2, RP11-350O14.18, EPOP, KCNS3, PDLIM1, NEUROG3, WNT6, UBE2SP1, EMILIN3, DLX4, UBL4B, KIF1A,
HCN2, GLO1, WBP1LP2, PLPPR3, RPL4, NUAK1, ASPNAT, CYP4F34P, SMTNL2, EEF1A2, RP11-108F13.2, OTX2, RPL41P2, KIRREL2, PTPRN2, NKX6-1, KITLG, XPOT, HOXC4, RPL13AP5, C2CD4C, CTB-63M22.1, BMI1, RP11-201K10.3, SIX2,
EEF2, VAX2, SOX14, PACSIN3, RPS23P8, SLC7A2, DUSP5P1, RP11-59K5.1, IRX3, PEG10, LPCAT1, CH507-9B2.4, TP73, TSKS, CCNO, ISM1, RP11-641D5.1, DUSP9, PALM3, GPRC5B, TMEM59L, HOXC10, SOX2, IRX2-DT, COL2A1,
HOXC13, PRDM13, SHMT2, POU3F2, KCNF1, TOMM20, VARS1, MYO1B, FOXD1, ABHD17AP6, RP11-350J20.9, SATB2, GPC3, CICP13, NKD2, SCARF2, AP1S1, TPT1P11, SLC39A14, FZD2, OR6L2P, BEX1, CBARP, CALD1, POU5F1,
PFN2, SNX7, EBF3, AP001342.1, CD70, GPC4, CKS1BP3, PCDHGC5, GAS6, FNDC4, DACH1, RP11-752P2.2, PABPC1, SMARCA1, SOBP, RP11-159J3.1, CBX8, MARVELD1, GDF1, ART5, PTPRU, TRIM9, RP11-746P2.3, MYL9, LINGO1,
POPDC3, PPIC, SIX1, RCOR2, PGAM1, PTGES3, WNT10B, GOLGA2P7, SHOX2, TBX20, SHISA3, SCD, TUBB2B, RP11-326I11.1, RP11-805F19.4, PHACTR3, MYO6, SYPL2, ECM1, ATXN10, IPO7, RPS2, HOXC11, WLS, UCHL1,
SPARC, PCDH18, C1QBP, PRIMA1, GSTM3P1, ADGRL2, EIF4A1, OLFML3, SMIM10L2A, CCN1, HSPA12A, NNMT, HOXA11, PCBP4, SERPINH1, CDC42EP5, ELOVL2, NDFIP2, NLN, EVA1A, KRTAP1-5, FIBIN, LUM, KCNS1, GLIS2,
NXF3, VWA1, HMGN2P6, TENM3, FSTL1, ANTXR1, C1QL4, HOXD8, SH2D5, NCS1, BAG2, MTSS2, GBX1, CAP2, PKM, ARMC10P1, C11orf87, TPM1, CD276, RPRM, GATA6, TBC1D16, TRNP1, DCN, DBN1,
SOX21, FGFR1, RP11-178C3.8, ACTG1, ROS1, GS1-184P14.2, FAM131C, MYADML2, DHX37, GABRA5, SULF1, CDC42EP1, LMOD1, HSPA8P9, PRSS12, LHX2, AMOTL2, LDHAP3, TRPA1, NACC1, COL5A2, DKK3, FA2H, RAB23, IGFBP7,
POSTN, NUTM2E, CDH11, NALF2, RPL6, BOK, PTX3, TEAD1, HIGD1AP1, PRSS35, PSPC1P2, UBA2, CTHRC1, AC234582.2, CERS1, COL4A1, CLIC4, CICP16, RPL39P5, PEA15, CEP55, IPO4, CASKIN1, COL26A1, RNASEH1P1,
THBS2, LAMC1, KDELR2, FCAMR, HPCA, OSR2, HOXD13, DAB2IP, NXPH4, EFEMP2, ELOVL4, SIX5, HOXD4, CNN2P12, CRYAB, PDLIM4, NPM3, E2F6P1, LURAP1L, OVOL1, NACC2, HOXC8, APOC2, TMEM47, KRTAP1-1
